left ventricular noncompaction 8
Homo sapiens, GenCC gene-disease validity submissions

Identifier: MONDO:0014152

Genes (1):
- PRDM16 (PR/SET domain 16): moderate (autosomal dominant, Ambry Genetics); moderate (autosomal dominant, Illumina) PMID:23768516 PMID:27642787; limited (autosomal dominant, Labcorp Genetics (formerly Invitae)) PMID:23768516 PMID:29447731
